Organism: Mus musculus
Source: Enrichr library Allen Brain Atlas
Set type: genes expressed above or below the brain average in a brain structure
Resource: http://www.brain-map.org/

Up-regulated or higher (301):
Mro, Tmprss11a, Slc43a1, Stat5b, Znrf2, Osgin1, Smyd3, Tceal9, Cer1, Arr3, Deup1, Rnpepl1, Tmc4, Chmp4c, Rnf183, Gbp2, Slc41a3, Lta4h, Pfas, Klhl36, Cyb5rl, Cetn2, SLC22A24, Mtrf1l, Lck,
Pglyrp3, Nup160, Eif4ebp3, Fli1, Myocd, Pbld1, Ccdc93, Nrm, Bnipl, Myh11, Nme3, Lime1, Pcdha4, Runx1t1, Lrba, Hsd3b7, Lrrc69, Sim1, Oma1, Myf6, Septin14, Stmn3, Hook3, Kprp, Kctd19,
Gtf2h1, C12ORF50, Tmlhe, Proc, Ppp2ca, Slc67a2, Pde4b, Fbxo43, Camk2d, Bcl9l, Smpx, Lypd1, Lsm12, Abhd5, Avp, Eefsec, Mn1, Angptl7, C9ORF85, Sptlc1, Wtip, Nuak1, Tox3, Igbp1, Ankrd34a,
Stc1, Csnk2a2, Npas4, Wnt1, Fras1, Prss21, Dhrs11, Btg4, Cdo1, Anxa10, CYP3A7, Zfp354a, Gch1, Wnt3a, Spink1, C19ORF44, Slpi, Armc7, Crisp2, Rtl3, Tap2, Grin3a, Pah, Scrn1, Grin1,
Lpin3, Kcne4, Mad2l1bp, Nr1h4, Krt27, Gngt2, Lrrc25, Il20ra, Dach2, Nyx, Lrrc55, Ikzf1, Actr2, Hoxb1, Plekhg4, Spice1, Ppm1g, Tmem65, Marveld2, Vrk2, Tnfaip3, Adcy6, Hyal3, Wdpcp, Rprm,
Cpsf3, Bambi, Tmem219, Cdh16, Nup43, Erlin1, Dsg1a, Rccd1, Sgcd, Meltf, Pnmt, Aurkb, Fgr, Antxr2, Ror2, Psap, Hsd3b1, Scp2, Mcm4, Zhx2, Rin2, Slc13a5, Lysmd3, Gpr85, Slc31a2,
F8, Icos, Bnc1, Dmrtb1, Ccdc159, Cckar, Rcc1l, Marcksl1, Gnb1l, Aldh18a1, Piwil1, Hdgf, Exosc5, Hinfp, Bcl2l12, Foxl1, Ap2m1, Ccin, Slc25a32, Hand1, Clec7a, Mical2, Dlg5, Ucp2, Zfp263,
Efhc1, Pick1, Lrrc18, Sfxn1, Gnpat, Ccr10, Snip1, Aldh3b1, Mfng, Tmcc3, Lenep, Btn2a2, Rbm6, Gnrh1, Trappc6b, Eipr1, Bpifb3, Vil1, Rftn1, Rnf167, C11ORF57, Mrgprx2, Tacr1, Rabgap1l, Il2rg,
Ccdc42, Pum1, Cdc42ep5, Scg2, Cbx5, Gnaz, Gfod2, Prr15l, Acap3, Cdh19, Lonrf3, Plac1, Rspo3, E2f2, Gp1bb, Hnf4g, Adm, Tbpl1, Gprc6a, Pabpc1l, Disc1, Mep1a, Lrrc10, Mrpl27, Gja5,
Smc5, Tmem128, Inmt, Slc16a8, Fbxl2, Il17a, Galnt11, Atp6v0d2, C4ORF26, Arl4a, Eps8l1, Pnck, Cd163, Pnlip, Ripply3, Kdm4b, C8ORF4, Cldn10, Crybb1, Kti12, Ccnb1, Med11, Mia2, Blcap, Hnf4a,
Tmem213, Acot8, Aurkc, Galnt5, Tekt3, Pkig, Slc52a2, Spem1, Ccdc122, Scn5a, Synpr, Insyn2a, Cxcl13, Nfxl1, Pigm, Dact1, Mc4r, Kcnv2, Wfikkn2, Nupr1, Nle1, Fign, Bloc1s1, Glra3, Klk12,
Tram2, Ankmy2, Cav1, Gata3, Trim26, Pde6a, Hspa1l, Klhl10, Mst1r, Cuzd1, Bdh2, Eif4enif1, Hoxa4, Zbtb34, Eif4a3, Six1, Fahd1, Cops8, Dicer1, Nr2f6, Plekha1, Mapk9, Ears2, Rasl11a, Rpl21,
C1ORF228

Down-regulated or lower (300):
Ehmt1, Col15a1, Hoxa5, Hagh, Scgb1a1, Ak4, Septin7, Lrrc46, Idua, Slc5a12, Pus7l, Adgrd1, C9orf72, Fbxl17, Wnt8b, Antkmt, Cops3, Gpr3, Eif1b, Adipor2, Rps6ka1, C17ORF62, Or52b4, Gga3, Il15ra,
ACSM2A, Tpd52l2, Abhd14a, Pnliprp1, Xpc, Cdkl1, Ephb1, Tlr1, Tspan11, Ndufc1, Stox1, Tonsl, Pold4, Ostn, Ociad1, Fsip2, Sema7a, Rab39b, Slc2a2, Fgf17, Srd5a3, ZNF804B, Cpvl, Thy1, Morn1,
Snx29, Tektl1, Slc22a15, CLCA4, Wnt6, Pafah1b3, Hspa8, Hdhd3, Tsga13, Sec24b, Tmem238, Scand1, CXORF23, Mars2, Mrpl34, Lypla1, Syce1, Chat, B3galnt2, Psmb2, Zbtb40, Entrep1, Nars1, Hdx, Bltp3a,
Emb, Rgs9bp, Asb5, Jrkl, Nkain3, Enpep, Iho1, TRIM6-TRIM34, Chchd1, Tube1, Mtrr, Asb14, Stk38l, Dmac2l, Pcid2, Nipal1, ZNF395, Veph1, Klc4, Smarcd2, Cnn3, Iars2, Rdh14, Slc37a2, Fam8a1,
Ddit3, ZNF519, Ptprm, Lif, Brdt, Txndc17, Cox4i2, LOC102723899, Fam53c, Prkra, Zfp354b, Cttnbp2nl, Zup1, Pter, Fam117a, Skic3, Slc16a12, Slc25a39, Itfg2, Nrbp1, Gab1, Immt, Fam193a, Nap1l3, Stard5,
Hus1b, Zbtb42, Sp1, Ring1, Myo1d, Marchf11, Ubr1, Nr2e3, Kcp, Exog, Mageb5, Pkn3, Naaladl1, Hc, Nkd1, C3ORF20, Stk31, Slc35b1, Fn3k, Suclg1, Septin2, Rin3, C16ORF86, Vangl1, Amn,
Pla2g4f, Rrp1b, Casp9, Cxcl3, Mrpl47, Fam174a, C14ORF166, Nprl3, C22ORF23, Galc, Letm2, Mgmt, Nmral1, Cplx1, Sema4a, Dand5, Zfp182, Hecw2, Plaa, C15ORF27, Or56a3, Cabyr, Prmt7, Atp6v1g2, Mthfd1,
Tiparp, Hexim2, Carmil1, Ppp2r2d, Gemin5, Msh6, Grm6, Tigd2, Itgb1bp1, Pik3c2g, Nr1d2, Zfc3h1, KIAA1751, Fam135a, Glb1l3, Npc1, Aifm3, Gpm6a, Haus2, Rnf103, Ndufaf2, Scgn, Tbcd, Slc10a1, Aktip,
Mlana, Cep295nl, Acat2, Phf8, Neu1, Pptc7, Matn3, Snrnp35, Popdc1, Has2, Gdf3, Pdcd1, Fut4, Wnt7b, Col2a1, Med18, Bysl, Tmem74, Ube3c, Pcgf3, Iah1, Itgb3, ZNF266, Larp4, Tmprss5,
Jam2, Tyw1, Gnb3, Phlpp1, Pusl1, Tlr5, Tifa, Mettl5, Tbc1d23, Ugcg, Krt6b, Crybb2, Thsd4, Llgl1, Mospd2, Reps2, Cstb, Acyp1, C2ORF81, Eya4, LOC101929469, Ros1, C12ORF65, Ppfibp2, Bach2,
Slc39a14, Paqr8, Ptchd1, Pik3ip1, Abca6, Dytn, Pex13, Sgo2a, Best1, Polr1f, Kif26a, Adamts12, Ccdc116, Pla2g1b, Rd3, Dok1, Mutyh, Rab37, Rwdd3, Nfe2l3, Atp11a, Zfp1, Zfp260, Cib3, Snapc3,
Ctla4, Ankrd29, ZNF707, Slc35d2, Zswim5, Sh2d1b1, Zdhhc9, Mtrex, Abi1, Psme3ip1, Mcm2, Tmt1a, Cldn22, Phb1, Etfb, Smc2, Helq, Zbtb4, Prune2, Pak1ip1, Pgc, Prr18, Atic, Rgs6, Sec24a

Gene set: Nucleus of the lateral olfactory tract, pyramidal layer
